Organism: Homo sapiens
Source: Harmonizome dataset DISEASES Text-mining Gene-Disease Association Evidence Scores 2025
Set type: disease
Association: gene-disease associations from automated text-mining of biomedical literature
Measurement: association by text-mining

Genes (15):
- APC2 (APC regulator of Wnt signaling pathway 2)
- WDR11 (WD repeat domain 11)
- NPR2 (natriuretic peptide receptor 2)
- PDE5A (phosphodiesterase 5A)
- GTF3C2 (general transcription factor IIIC subunit 2)
- TNFRSF8 (TNF receptor superfamily member 8)
- NPPC (natriuretic peptide C)
- ZNF354A (zinc finger protein 354A)
- CSTB (cystatin B)
- ECM1 (extracellular matrix protein 1)
- ZNF354C (zinc finger protein 354C)
- CD4 (CD4 molecule)
- ALKAL2 (ALK and LTK ligand 2)
- SLC5A2 (solute carrier family 5 member 2)
- TRIM55 (tripartite motif containing 55)

Gene list: Paraphimosis
